Organism: Caenorhabditis elegans
Source: WormEnrichr library Coexpression Predicted GO Biological Process 2018
Set type: genes predicted for the term from their co-expression with genes already linked to it

Genes (200):
acly-2, afd-1, ama-1, ani-1, apc-17, apr-1, arid-1, aspm-1, atl-1, atm-1, bet-1, cand-1, capg-1, cbp-1, cdt-2, ced-3, ced-9, cept-2, clk-2, cmtr-1, cnt-2, cogc-1, cpg-1, cul-3, cyh-1,
cyk-4, dagl-2, depd-5, dhc-1, dhhc-8, dna-2, dog-1, dpy-28, ect-2, eel-1, efa-6, egl-27, eif-2Bdelta, elli-1, emb-5, exos-4.2, F25G6.9, F26F2.7, fcd-2, fcho-1, gex-2, gex-3, gfat-1, gfat-2, gla-3,
gld-1, gld-4, glp-1, gon-4, gpa-16, hat-1, hcp-1, hcp-2, hcp-4, hcp-6, hecd-1, him-1, hmp-1, hrde-1, icp-1, imb-3, ints-1, ints-2, isw-1, itsn-1, K12D12.5, kca-1, kin-4, klp-19, lat-1,
lem-2, let-418, let-502, let-526, let-711, let-765, lex-1, lin-13, lin-23, lin-36, lin-38, luc-7L3, M04F3.5, madf-3, mcd-1, mel-11, mel-28, mep-1, mes-4, met-2, mrck-1, mre-11, mrp-4, mrp-7, msh-6,
mut-7, nhl-2, nmy-2, nos-1, npp-10, npp-14, npp-21, npp-3, npp-6, npp-7, npp-8, npp-9, orc-1, par-3, par-4, pbrm-1, phf-10, phkb-1, pig-1, plk-1, pms-2, pold-1, pole-1, ppfr-4, pqn-80,
prp-8, psme-4, R06F6.8, rcor-1, rga-3, rga-4, rha-1, rict-1, rme-2, rod-1, rrf-3, rsa-2, sam-10, scc-1, scc-2, scc-3, sel-5, sel-8, sep-1, set-16, set-9, sfa-1, sftb-1, sin-3, sinh-1,
smc-4, smg-8, snf-6, snrp-200, spd-1, spd-5, spdl-1, spe-39, spr-5, spt-5, sqv-5, sqv-6, src-1, srgp-1, ssl-1, sumv-2, sup-17, sur-2, taf-2, taf-6.2, tam-1, tat-3, tbc-20, tbc-9, tbcd-1,
tbck-1, thoc-2, tim-1, tlk-1, top-2, tpxl-1, trr-1, uba-2, ubr-5, unc-40, unc-71, vab-1, vbh-1, vps-11, wee-1.3, wnk-1, wrm-1, wrn-1, wve-1, xpc-1, xpd-1, xpf-1, Y57A10A.31, zwl-1, zyg-9

Set: negative regulation of cell division (GO:0051782)
